cone-rod dystrophy 9
Homo sapiens, Alliance of Genome Resources disease annotations

A cone-rod dystrophy that has material basis in homozygous or compound heterozygous mutation in the ADAM9 gene on chromosome 8p11.

Identifier: DOID:0111020
Synonyms: ADAM9-related condition; CORD9
Parent terms: is a cone-rod dystrophy
Evidence codes: IAGP association of genotype and phenotype; IEA electronic annotation

Associated genes (1):
- ADAM9 (ADAM metallopeptidase domain 9): implicated, IAGP | implicated via orthology, IEA based on Adam9 (Mmu)
